# BERZOSERTIB

Organism: Homo sapiens
Source: DGIdb

Targets (6):
- ARID1A (AT-rich interaction domain 1A): JAX-CKB
- ATM (ATM serine/threonine kinase): inhibitor; GuideToPharmacology, JAX-CKB, TTD
- ATR (ATR checkpoint kinase): inhibitor; ChEMBL, GuideToPharmacology, JAX-CKB, TTD
- IDH1 (isocitrate dehydrogenase (NADP(+)) 1): JAX-CKB
- MTOR (mechanistic target of rapamycin kinase): inhibitor; GuideToPharmacology, TTD
- PIK3CG (phosphatidylinositol-4,5-bisphosphate 3-kinase catalytic subunit gamma): inhibitor; GuideToPharmacology, TTD
